microRNA set: Zic3
Species: Mus musculus
Database: miEAA, TransmiR Transcription factors precursor

microRNAs (36):
mmu-mir-124-1 mmu-mir-128-2 mmu-mir-132 mmu-mir-135b mmu-mir-181c mmu-mir-181d mmu-mir-212 mmu-mir-3061 mmu-mir-3078 mmu-mir-3092 mmu-mir-3097 mmu-mir-331 mmu-mir-346 mmu-mir-449a mmu-mir-449b mmu-mir-449c mmu-mir-6236 mmu-mir-6391 mmu-mir-6405 mmu-mir-6546 mmu-mir-6927 mmu-mir-6934 mmu-mir-6963 mmu-mir-6996 mmu-mir-6998
mmu-mir-7003 mmu-mir-7005 mmu-mir-701 mmu-mir-7020 mmu-mir-7044 mmu-mir-7074 mmu-mir-7075 mmu-mir-709 mmu-mir-7675 mmu-mir-7687 mmu-mir-8114
